NFE2L2 (NFE2 like bZIP transcription factor 2)
Homo sapiens, ChEA3 tissue library, pancreas

Content: genes co-expressed with the factor in samples of this tissue

Co-expressed genes (300):
GNG12, SEC63, CD59, SDCBP, ACVR1, RAB14, IFNAR1, HIF1A, PLSCR4, NFIL3, EDNRA, PTPRK, MTUS1, UGDH, CLINT1, SEL1L3, AHCYL1, TDP2, LMBRD1, IL1R1, AL022345.7, AKR1C2, JAK1, AKR1C3, RRAGA,
AKR1C1, UBAP1, LHFPL2, PDCD6IP, TGOLN2, UBXN4, EPAS1, GSTA7P, SHTN1, CCDC47, TPRG1L, CTDSP2, SLC46A3, SETD7, GCLC, CREG1, HSD11B1, BMI1, SUSD6, SEPHS2, REG1B, CYP7B1, TRPA1, GIPC2, GOLPH3,
TBC1D22B, GLIS3, SLC7A11, AHR, PTP4A1, EPHX1, XBP1, VSTM4, ATP1A1, PPP3CB, ESM1, CASP7, FAM107B, NCOA7, PGCKA1, PALM2AKAP2, SNX10, UTP3, ANXA5, GOLPH3L, WLS, ARL8B, ACSL4, TC2N, TSLIG3A,
TMEM87B, PAPOLA, EIF4EBP2, WWP1, PPP2CB, TAB2, HGD, DYNC1I2, POF1B, OSBP, GALNT3, GK, BEND7, MTF1, IL6ST, BACE2, RAB5B, NUS1, CGGBP1, LAMP2, PGRMC2, MYO1D, ADORA2BP1, GSTA1, CTC-429P9.4,
DNAJB4, UGT2A3, PTCHD3P1, RNF185, TOM1L1, COBLL1, WASL, KLHL2, TNFSF10, MFSD6, RAB1A, MRFAP1, WSB2, PTPRM, NIPAL2, EFR3A, DEFB1, PITPNA, VTCN1, PPP4R3B, CCDC6, TP53INP2, NBR1, MORF4L1, AC073621.2,
ZBTB38, AC005336.4, ITGA2, ADPRH, ENPP5, PTGR1, CPNE3, CTR9, CCNI, MYO1B, TRAM1, LURAP1L, SRP68, RCBTB1, AK3, MTMR12, RP11-554D14.2, RNF19B, AF186192.5, FAM47E-STBD1, NR1H4, SLC3A1, ALDH1A2, GMCL1, IFNAR2,
CPA3, FMOD, NSF, RNF103, DDI2, EDNRB, REG1A, SMG7, EIF3L, CTA-253N17.1, MYO5B, CFTR, CMPK1, ARFIP1, AOX1, SACM1L, TEX261, FAAH2, EFCAB14, PABIR1, ABHD2, MEGF9, GAREM1, CLDN12, VAPB,
SAV1, PITPNC1, ANXA4, GCG, SH3GLB1, FYCO1, ACBD3, SEC24B, RALGAPA2, SNX9, YTHDF3, BCL2L2, GSTA2, RAB10, KDR, KPNA1, LACC1, CCL2, ABHD5, LLNLR-285B5.1, SGCB, PUM2, SERPINA3, MSL2, PPP2R5E,
PLA2G4A, HEXB, CD44, PCNP, SRXN1, NR5A2, JAZF1, IKZF5, SOCS5, PLA2G7, C2CD4A, PLPBP, EMC2, TANK, IFNGR1, SYPL1, CTSO, CUL3, ATRN, IGIP, UBE2J1, GATM, RP11-1021O19.2, NR3C1, RP11-554D14.4,
TAX1BP1, ATP1B1, ATP6V1C1, ARHGEF3, SNX1, TNNI3K, CD2AP, BMPR2, SPP1, TRBV24-1, ATP2C1, SEPTIN2, ENO1P1, TSLIG3B, SCARB2, BDKRB2, HEYL, UBE2K, RBM47, IL24, AFF4, API5, ALKAL2, AFF1, TAPT1,
USO1, DERL1, TRIQK, CTD-2514C3.1, PAPSS2, RP11-73B2.6, CDC50B, FOXO1, PCDHGA2, STC1, SGPP2, CCPG1, PRRC1, TRIM4, PDGFD, ARL6IP5, OR2C3, LAPTM4A, UBQLN2, TM9SF3, P4HA3, NAMPT, GSR, HADHB, CHSY1,
PLPP3, MUC15, RNF13, HSD17B4, FLT3, RALA, SLC9B2, GNB1, GNAS, ZMYND11, MMGT1, ZFAND5, RAB5A, MYZAP, ZC3H7A, ADGRL4, AHCYL2, ATP13A3, OXSR1, KIF3B, JRKL, PAFAH2, MMUT, EDEM1, FGF2
